GO term: rostrocaudal neural tube patterning
Species: Sus scrofa
Database: Gene Ontology annotations
Description: The process in which the neural tube is divided into specific regions along the rostrocaudal axis.
Identifier: GO:0021903
Parent terms: is a anterior/posterior pattern specification; part of neural tube patterning
Child terms with annotated genes: midbrain-hindbrain boundary development (1)
Aspect: biological process
Evidence codes: IEA electronic annotation

Genes annotated directly (1):
- ATP6AP2 (ATPase H+ transporting accessory protein 2): involved in, IEA

Further genes annotated to more specific terms (1):
- SSBP3 (single stranded DNA binding protein 3)
